# CGS-27023A

Organism: Homo sapiens
Source: Harmonizome dataset DGIdb Drug Targets 2026
Set type: drug
Association: protein-drug associations by data aggregation and curation
Measurement: association by data aggregation

Genes (8):
MMP25, ACE, MMP14, MMP8, MMP3, MMP1, MMP9, MMP2

Link: https://dgidb.org/results?searchType=drug&searchTerms=CGS-27023A
